IFNGR1
Homo sapiens, Enrichr library BioPlex 2017

Set type: proteins that physically interact with the named protein or belong to its complex
Resource: http://bioplex.hms.harvard.edu/

Genes (17):
- JAK1 (Janus kinase 1)
- MAD2L2 (mitotic arrest deficient 2 like 2)
- ADGRG5 (adhesion G protein-coupled receptor G5)
- RAET1E (retinoic acid early transcript 1E)
- NOTCH3 (notch receptor 3)
- CDC50B (cell division cycle 50 P4-ATPase accessory subunit B)
- CD320 (CD320 molecule)
- RUSF1 (RUS family member 1)
- LRP10 (LDL receptor related protein 10)
- IFNG (interferon gamma)
- BMPR1A (bone morphogenetic protein receptor type 1A)
- SLC9A6 (solute carrier family 9 member A6)
- TNFRSF10B (TNF receptor superfamily member 10b)
- RHOU (ras homolog family member U)
- SRC (SRC proto-oncogene, non-receptor tyrosine kinase)
- FGFR1 (fibroblast growth factor receptor 1)
- NDFIP1 (Nedd4 family interacting protein 1)
